# increased mating effciency during nitrogen starvation

Organism: Schizosaccharomyces pombe
Source: PomBase single-locus phenotype annotations

A biological process phenotype in which the observed mating efficiency, as determined by counting zygotes, asci, and sometimes spores, is higher than normal when a cell is subject to nitrogen starvation.

Genes whose perturbation gives this phenotype (1):
- SPOM_SPNCRNA.1669 (ncRNA): SPNCRNA.1669delta (deletion, microscopy) PMID:36259651

Identifier: FYPO:0007951
Parent terms: is a increased mating efficiency
